# Syp1 complex

Organism: Saccharomyces cerevisiae S288C
Source: Gene Ontology annotations
Aspect: cellular component
Evidence codes: IPI physical interaction

A protein complex that contributes to the endocytic process and bud growth in yeast. It is involved in the precise timing of actin assembly during endocytosis.

Genes annotated directly (1):
- SYP1 (Syp1p): part of, IPI PMID:19713939

Identifier: GO:1990252
Synonyms: Syp1 dimer
Parent terms: is a protein-containing complex; part of clathrin-coated endocytic vesicle
